Organism: Aspergillus nidulans FGSC A4
Source: Gene Ontology annotations
Aspect: molecular function
Evidence codes: IBA biological aspect of ancestor; IEA electronic annotation

Genes annotated directly (3):
- ANIA_10797: enables, IBA; IEA
- ANIA_05273 (protein hlyA): enables, IBA; IEA
- ANIA_09131: enables, IBA; IEA

GO term: hydroxymethylglutaryl-CoA lyase activity
Catalysis of the reaction: (S)-3-hydroxy-3-methylglutaryl-CoA = acetoacetate + acetyl-CoA.
Identifier: GO:0004419
Parent terms: is a oxo-acid-lyase activity
